Gene set: Abnormal Tarsal Bone Morphology MP:0005104
Species: Mus musculus
Database: Enrichr library MGI Mammalian Phenotype Level 4 2024
Set type: genes associated with a phenotype
Resource: http://www.informatics.jax.org/

Genes (18):
- Fgfr1 (fibroblast growth factor receptor 1)
- Ift88 (intraflagellar transport 88)
- Scube3 (signal peptide, CUB domain, EGF-like 3)
- Hoxa13 (homeobox A13)
- Cilk1 (ciliogenesis associated kinase 1)
- Zbtb16 (zinc finger and BTB domain containing 16)
- Rab23 (RAB23, member RAS oncogene family)
- Foxc1 (forkhead box C1)
- Hoxd13 (homeobox D13)
- Zeb1 (zinc finger E-box binding homeobox 1)
- Cyp51 (cytochrome P450, family 51)
- Sox8 (SRY (sex determining region Y)-box 8)
- Smad3 (SMAD family member 3)
- Hs6st1 (heparan sulfate 6-O-sulfotransferase 1)
- Pitx1 (paired-like homeodomain transcription factor 1)
- Gdf6 (growth differentiation factor 6)
- Gdf5 (growth differentiation factor 5)
- Slc10a7 (solute carrier family 10 (sodium/bile acid cotransporter family), member 7)
